Organism: Candidozyma auris
Source: Gene Ontology annotations
Aspect: cellular component
Evidence codes: IEA electronic annotation

Genes annotated directly (1):
- CJI97_004357: part of, IEA

GO term: signal recognition particle receptor complex
A transmembrane heterodimeric protein located in the membrane of the rough endoplasmic reticulum. Both subunits contain GTPase domains with which signal recognition particle interacts. In the presence of GTP and SRP receptor, SRP is released from the ribosome-nascent chain complex.
Identifier: GO:0005785
Synonyms: SR complex
Parent terms: is a membrane protein complex; is a endoplasmic reticulum protein-containing complex; part of rough endoplasmic reticulum membrane
